Organism: Homo sapiens
Source: Enrichr library PFOCR Pathways 2023
Set type: genes read from a pathway figure of a published paper
Resource: https://pfocr.wikipathways.org/

Genes (15):
- IL16 (interleukin 16)
- CCL26 (C-C motif chemokine ligand 26)
- CXCL1 (C-X-C motif chemokine ligand 1)
- CCL5 (C-C motif chemokine ligand 5)
- IL22 (interleukin 22)
- AHR (aryl hydrocarbon receptor)
- CXCL8 (C-X-C motif chemokine ligand 8)
- GC (GC vitamin D binding protein)
- CCL11 (C-C motif chemokine ligand 11)
- CCL20 (C-C motif chemokine ligand 20)
- CXCL2 (C-X-C motif chemokine ligand 2)
- CCL24 (C-C motif chemokine ligand 24)
- CCL7 (C-C motif chemokine ligand 7)
- IL22B
- IL25 (interleukin 25)

Gene list: PMC3965671 F5
Study: PMC3965671
